Organism: Homo sapiens
Source: Enrichr library Rummagene signatures
Set type: gene sets mined from supplementary tables of open-access papers
Resource: https://rummagene.com/

Labelled up (1201):
IFITM3, MALT1, FANCD2, PMS2, UPP1, MUC17, ATRIP, ZNF687, THBS1, NAA20, POLE3, RNF25, CCNL1, NDOR1, POMK, THOC1, CGAS, UBE2A, IRS2, MBP, DNASE1L1, CILP, SFRP2, PCSK1, CLRN3,
MGME1, AP4B1, RPUSD2, SOX9, CDK4, SPNS1, RAB31, MNDA, RFC4, ATP2C2, YPEL5, IFIT1, NRP2, C5AR1, CEMIP, BYSL, MDN1, P4HA1, RANBP9, SLC12A4, MXRA8, PLIN2, FBLN5, PIK3AP1, TMEM59,
CD276, PRRC2A, PLAUR, F7, RUSC1, SOAT1, KCTD5, C1QA, P2RX4, TUBB1, MCM6, TYMP, KIF4B, RNF121, PLOD3, UBE2S, SULT2B1, MCMBP, TRIM11, TP53I11, IGFBP3, CAMP, COPZ2, NPC1, UTP14A,
PLOD1, CNKSR1, SLC25A17, TP53, ANXA9, TMEM160, MRM1, TPBG, SRXN1, CRTAC1, SUGP2, TAF9, UBE2C, LUC7L, PES1, HDAC8, TRAF1, HAT1, RAB32, DNMT1, FGR, SPARC, SACK1D, CCNT1, RB1,
HMGB3, SUMF1, BUD13, VSIR, IFITM2, URB2, GZMK, P4HA2, RRM2, USP13, KNOP1, SETX, WAC, EXT2, BAG4, GNL2, MCM4, CDA, SERPINB2, PLAU, GPRC5A, S100A8, CALCOCO1, PDCD2L, UPF3B,
TAX1BP1, RXRB, HSD11B1, PSG4, TNFRSF10A, COL8A1, PDCD11, FMNL1, CALHM6, SLC11A2, TOMM34, SLC16A3, CASC3, NFYA, NUDT1, POLR1B, LTBP1, MCL1, TRIM72, ST3GAL4, SAAL1, RFC5, DHPS, NSUN5P2, INTS15,
CPZ, PBK, TRIP10, DDX20, MCM2, TMEM9, HAUS1, RNF149, EBNA1BP2, NAGPA, EMG1, CD101, KRT23, SMG7, CRISP3, SLC38A1, VMA21, AFAP1L2, PSME4, TTI2, LRP10, NCAPH, H1-1, GPATCH8, SETD2,
RASAL2, VNN1, HCK, POLA2, SMARCA5, SLC27A2, RACGAP1, INTS10, STING1, PXDN, NCAPD2, GNB1L, JMJD6, AQP1, AP5S1, SENP1, MCM3, NAT14, SLC2A14, PTPN12, FOXK1, COMP, GPAT4, NIFK, TP53BP2,
PARP14, NOL8, GINS4, EXOSC1, AIDA, TRIM24, DFFB, SBNO1, FBXL6, CDYL, POLR3F, PGLYRP1, FASTKD2, MAD2L1, HEATR1, DDX54, OLR1, PSTPIP1, FMNL2, CEBPZ, TXLNG, SNUPN, DOK2, UBAP2, PARVG,
EHBP1, BCAT1, GP1BB, KIDINS220, GLA, COL5A2, ATP13A3, DOHH, WDR46, CEACAM7, LRRC15, ITPRIP, CHRDL2, MTHFD2, RAI14, BMP1, AKAP11, MFGE8, STAT1, NUSAP1, HMOX1, PSG3, RBPJ, MUC13, TLK1,
STEAP2, KIRREL1, MAP4K4, NCF1, RIPK2, SLC15A3, RNASEH2A, TNFRSF10D, PSEN1, MAGED1, PLK1, TMPRSS2, DDX49, APOBEC3G, RRP9, RAD1, TJAP1, CCDC88B, MFRP, MFSD1, POGLUT2, QPCT, PTPN2, UBE2V2, CCNH,
CRTAP, RCL1, MKLN1, PLPP2, MMP9, NAA40, P3H1, PHF6, SERINC1, CNTNAP1, KHDRBS3, TTF2, ARMC9, LIG1, PWP2, FN1, EVPL, MLLT1, TELO2, IPO13, UTP4, RAP2A, ITGB5, CKAP2, DOCK9,
ZNFX1, AKT3, TNIP2, MNAT1, KIF2C, PIKFYVE, SIN3B, AMPD3, MAGED2, CDKAL1, DHFR2, TPX2, HMGA2, PKD2, TAF2, TCAF2, TRIM29, ANTXR1, GJA1, CHEK2, LPCAT1, SKAP2, RETREG2, TTC5, LONP2,
MDK, CCDC80, COCH, ABCA1, FANCI, CCDC86, GALNS, APOBR, NKRF, VIL1, RRP12, CALHM5, POU2F1, CIP2A, NDFIP2, BOP1, FBLIM1, ALOX5AP, RIN1, POLR1A, ELOVL5, FOXP4, ACSL4, CENPC, INTS12,
HDAC4, SYNJ2, NDC80, SMC2, BRAT1, CNOT8, ABHD17C, CLDND1, PPP1R18, RRP7A, CRIPT, PSG6, RPL7L1, IFIT1B, CAMLG, RPP40, MYL6B, DHX40, NFATC2IP, PSG8, BAZ1A, TBC1D2B, XAB2, MYH10, PLSCR1,
AP3M2, KDM5C, NUDCD1, ADAM8, TMEM68, ECT2, MSLN, STMN1, HSPBP1, AP4E1, RCN3, SMYD2, ATF7IP, WDHD1, DDX27, PRPF38B, FBXO21, BICD2, SERINC3, KRI1, RSRC2, VRK3, SERPINH1, PCLAF, TIMP2,
GSTCD, PRODH, PRIM1, NCF2, DIMT1, GPRC5B, YJU2, NOP2, ECM1, GPNMB, MGAM, DNAAF5, HIRA, NOSIP, NPL, PRC1, SPON2, GPX8, TRPV2, POLD1, POLR1E, LIMD2, SPC24, SIGLEC16, MGRN1,
CDKN2A, MMP1, CYP27A1, RIOX1, PEX5, APP, WDR36, AKAP17BP, APBB2, UGGT2, B4GALT5, IFIT3, FBXO30, SUZ12, MAD1L1, FBXO6, ADIPOQ, ATR, MORC2, KIF16B, PRMT3, SELP, RILPL1, CYB5R4, THBS2,
LAIR2, ZWILCH, NCF1C, RRP7BP, CDH3, PHF10, SRPX2, SLC7A1, ERCC2, NFX1, NSUN5, GNPAT, PLBD2, FCGR1A, GBP5, ORC3, GFPT2, UNC93B1, RPS6KB2, DCUN1D5, F5, ALDH3B1, RCHY1, EDIL3, TNN,
DMAC2, BTBD9, TMEM50A, EPG5, GUCY1B1, NSMCE4A, EXOSC9, CASP2, SLC39A10, MMP14, MCM7, GINS3, MSH6, PLOD2, TCEAL1, IFI44, HLA-DQA1, NIP7, ENPEP, PRR12, PPP4R2, DIDO1, SLC2A8, DDX55, FKBP9,
APLP2, RRP8, RPP38, OSBPL5, FCER1G, LAIR1, SERPINE2, ATP6AP2, ADAMDEC1, ITGA2B, CHD1, SCAF11, DDX10, TBC1D2, CRABP2, TGFB1, PRPF18, NAT10, ARMC6, TSR3, LRRC8A, TTYH3, RUNX1, PYHIN1, USP34,
CYTH1, EFEMP1, NOS2, GPR180, UBASH3B, THY1, CPXM1, PHF8, SLC6A14, MAP1A, GAS7, PPP1R13L, SMAD5, AKR1C4, MLH1, VEZT, SLC20A2, BLM, NCF1B, COL12A1, IFIT2, METTL15P1, PPIE, FPR1, CHAF1B,
PTGS2, EMILIN2, MCUB, KCNAB2, ITGBL1, CALCOCO2, LOXL2, CLDN1, SDE2, DDX52, FGD3, PUS10, ENG, ABCD1, PLXDC1, CLEC12A, MED14, RIOX2, ZC3H13, LRPAP1, YIPF5, PANX1, CLNS1A, SLFN13, FKBP14,
NT5DC3, FEN1, LRRC8E, ACTR5, REG1A, FAM8A1, TPCN1, TMEM201, ATAD2, MKI67, TSEN34, UBE2F, PEX16, ADAM9, RELB, CLN3, SERPINB5, ZFP36L2, EPHB2, TDP1, NKAP, ISLR, GRB7, CCNL2, PLXNA1,
CD180, UBR5, RFC3, GTF3C2, TNFRSF10B, TMEM161A, CD7, DENND1A, MMP8, CYTH3, CTSL, MELTF, NRBF2, CDR2L, SIGLEC11, RBM6, METTL15, ARNT, CD84, GEMIN4, UCK2, ABHD17B, FGL1, FKBP7, TMEM176B,
IRF2BP1, ECE2, NOC2L, CTR9, HDAC3, STARD3NL, IRF2BP2, ITGAM, KIF1B, WRAP53, PPHLN1, KRT17, RIF1, MRFAP1L1, ANTXR2, MED15, ACOT7, DPH1, FAP, TRIO, HEATR3, AGPAT4, FSD1L, BPI, CREG1,
RNF220, PSG7, NGDN, FKBP10, NSMCE3, SMARCAD1, IDO1, IKBIP, MAU2, NDC1, CRYM, FES, DDX31, CDK13, RBM42, SERPINB8, DCAF13, METTL1, ARHGAP9, RETN, IGF2BP3, ORC5, UBE2L6, SMG9, TMEM41A,
TMEM65, LUZP1, UTP15, ADGRE2, KRT80, SLFN11, TMBIM1, ELF3, CENPB, NEO1, THBS3, PSG9, LTBP2, DNAJB6, TEX10, HS2ST1, WDR74, PDE3A, NLE1, CSGALNACT2, NEDD4, MRPL50, GTPBP4, SULF1, DYSF,
AGMAT, UTP6, GRN, CLEC11A, CRNKL1, RBM19, SLC5A6, FNDC1, ENTPD8, ATP6AP1, CLDN7, NIPBL, DCP1A, CPVL, FSTL1, S100A9, THOC6, POLR2L, XAF1, MCEMP1, EHMT2, TMUB2, TXNDC9, CHRAC1, TIA1,
MBNL1, CEACAM1, ITPKC, DSG3, ANKLE2, HTRA1, SCD, ITM2C, URB1, THBS4, ZBTB1, IPO11, CDC123, FCN2, XPO5, WDR75, FTL, TK1, SPINT2, PGM2L1, CHI3L1, THAP12, CDK2, PJA2, WTAP,
ARSB, COPRS, KIF15, HAUS3, PUS7, GGH, POLR3D, NHLRC3, PRRC2C, PARVB, PLBD1, SLC19A3, GPX7, ACSS3, CYBA, P3H4, MACC1, MMP7, SGTB, ICAM2, TRPA1, HERC6, IFITM1, WDR4, TRMT6,
MPO, DOK1, EOGT, EYA3, TRIM27, USP28, MYBBP1A, ANAPC1, MTHFD1L, NCOR2, REG1B, FHOD1, CWC27, CCDC88A, NCF4, ARPP19, ORC2, KIF22, F3, CLCN7, ZBTB20, CPNE2, GSDME, COLGALT1, MRFAP1,
SNX8, CTSS, CTHRC1, MAPK8, WIPF1, CHD8, MAP7D1, ITGAX, NOL6, TAOK2, ABCF2-H2BK1, GOLGA7, PADI2, APOBEC3H, PTAR1, SH3PXD2B, CD300A, UTP25, MBL2, NOP14, FCGR1BP, DDX18, HELZ2, EPCAM, LRRC25,
MBOAT2, AAR2, AKR1C2, MOSPD2, AKR1C3, APOBEC3D, MCM5, OTUD4, BCL9L, LSM14B, PADI4, TNFRSF10C, RCE1, ITGA4, VCAM1, ARAP1, LTBP3, NEU1, GCFC2, CDK7, POLR1G, FPGS, MAZ, SMG5, INTS1,
APOBEC3F, PLXDC2, SH3BP4, WAPL, MED24, LTB4R, IGFBP7, TRIP6, FAT1, AKAP17A, ZNF830, TMEM259, MEN1, RARRES1, CMSS1, FCGR2A, LTO1, JAG1, SDS, NOC4L, CTSV, ATP11A, RHBDF2, GEMIN2, KIN,
MOXD1, PVR, PLXND1, PRAG1, SPP2, TOE1, VRK1, RSRC1, PAXBP1, TOP2A, MDC1, PRSS8, STAMBPL1, CSNK1G1, UBFD1, RNF128, RRP1B, SMG8, DDX50, HOOK3, PALM2AKAP2, ASAP1, CYTH2, SLC35B3, MYO9B,
HELLS, HK3, IL4I1, CD55, TMEM164, UXT, TTI1, BUD23, RAD18, C1R, DDX21, SPG21, SDAD1, HEATR6, PRTN3, MMP2, CNEP1R1, ITGA11, PARG, ARG1, IFNGR1, KIF11, ACAN, TRMT1, PALD1,
HTRA3, UTP14C, ADGRG1, CDCP1, RRP1, NCSTN, SLC15A4, TCAF1, SERPINE1, RGP1, CTSB, YME1L1, OLFM4, IFI44L, ZEB2, TCIRG1, SLC4A1AP, RRM1, PSTPIP2, CACUL1, CEACAM21, RRS1, PKIG, ERCC6L, CDC27,
TFRC, HGSNAT, OGFOD1, MYO10, CAAP1, USP3, PFKFB3, KCNK1, DDX51, LRRC8C, PIK3CA, ERCC3, AKR1C1, CTSK, NUFIP2, HPSE, BRD8, TYMS, ZNF428, WDR3, MIF4GD, STX11, SPOUT1, PRIM2, LYAR,
NLRC4, PDZD8, SMC4, MMP3, NDFIP1, RPF2, KIF3A, HOMER3, SIRT6, KIF4A, COL16A1, UHRF1, KDM2A, RAB11FIP1, KAT7, CBFB, RNF181, DUS2, TLR2, AMFR, CEACAM5, TIMP1, WDR12, KIF20A, EHMT1,
SAMD4B, SLC2A3, SLC1A5, POLRMT, PPFIA1, ETV6, SFRP4, SRGAP1, L3HYPDH, MECOM, RIPOR1, MISP, TMEM62, TSPAN9, SCARB1, NCAPG, ANLN, DHX37, MIB1, OTUD6B, ANAPC5, APOBEC3B, FHL3, PDGFRB, CHTF18,
FGL2, PNO1, DDX56, KPNA2, SLU7, TBL3, SLC38A7, ATG13, FCN1, RIOK2, SP110, PUM1, COL5A3, PALMD, LRRC32, CYP7B1, MMP12, TRRAP, SSU72, PCF11, RNF114, KNTC1, CFP, CHST14, P3H3,
SLC12A9, AGTRAP, SERPINB10, TMEM35B, DDX47, SIGLEC10, NOL11, SIRPA, ZNHIT6, COL5A1, MORF4L2, CIT, NCAPD3, SPARCL1, MPHOSPH10, NT5DC2, ABCF2, DAB2IP, TBC1D1, CEP170, OTULINL, B3GALT6, ZMYM3, PSG1, KLHDC4,
INTS8, COL7A1, TAF4, IPO8, ADGRG3, ACP5, GNL3L, RGS19, IRAK1, MBD3, MSR1, TRIP13, TMPRSS4, DOK3, KIF23, OMD, AOX1, XRCC4, HSF1, HLA-DMB, ELANE, MICAL2, ICAM1, PI15, BMS1,
SPPL2A, CLDN3, DNASE2, GUCY2C, EED, HLA-DMA, UBP1, HLA-DQA2, NOC3L, TRMT5, WNT5A, CLDN23, PRSS57, NSRP1, PCNA, FBLN2, MYO1F, CCDC97, SLC38A2, CTU2, PTPRJ, CWC22, GP2, LOX, SUGP1,
OGFOD3, ADGRE5, CTTNBP2NL, HIP1, IGF2BP1, TACC3, POLD3, VRK2, PLEKHS1, CD177, NRDC, ADPRH, AURKB, TMC5, PPP1R14B, SDCBP, MRGBP, AURKA, MED16, CD93, LTV1, BRIX1, NDE1, PTPRG, SPN,
SENP3, MEPCE, TRIR, SYNC, CEACAM6, FILIP1L, PCM1, GPATCH4, TCAF2C, FHIP2B, ITGB2, HLTF, DHFR, YTHDF1, XPO6, FMNL3, SNRPF, CYBB, FAM50A, PLXNC1, NOL10, NMI, LARP4, SFSWAP, MED31,
QKI, PLA2G15, NNMT, PDLIM2, SACK1B, MASP1, NOP16, PIH1D1, YEATS4, PAG1, TTPAL, FTSJ3, CDK1, CHD3, ESF1, VSNL1, GTF2F2, CPSF4, KIFC1, UTP20, C1QTNF5, FNBP4, DNTTIP2, SMC6, NCAPG2,
PLEKHM2

Gene set: PMC5843664-41467 2018 3121 MOESM6 ESM.xlsx-T All up-GeneSymbol
Study: PMC5843664
